GABA(A) receptor gamma-3 (GABRG3)
Therapeutic Target Database, successful target

Gene: GABRG3
Synonyms: GABRG3
Class: Ligand-gated ion channel
Function: Component of the heteropentameric receptor for GABA, the major inhibitory neurotransmitter in the vertebrate brain. Functions also as histamine receptor and mediates cellular responses to histamine. Functionsas receptor for diazepines and various anesthetics, such as pentobarbital; these are bound at a separate allosteric effector binding site. Functions as ligand- gated chloride channel.

Drugs by highest clinical status
Approved: Mebutamate (modulator); Metharbital (modulator); Stiripentol (modulator); Etomidate (modulator); Thiamylal (modulator); Remimazolam (agonist); Bentazepam (modulator); Zuranolone (modulator); Talbutal (modulator); Clobazam - Lundbeck (modulator); Zolpidem (modulator (allosteric modulator)); Flumazenil (modulator (allosteric modulator))
approved: Allopregnanolone (modulator)
Phase 3: Clomethiazole (modulator); Arbaclofen placarbil (agonist)
Phase 2/3: Pagoclone (modulator)
Phase 2: SARIPIDEM (modulator); T-2007 (agonist); Etazolate (modulator); EVT-201 (modulator)
Phase 1: Org-25435 (modulator); NSD-788 (modulator); AZD-3043 (modulator)
Discontinued in Preregistration: Suriclone (modulator)
Discontinued in Phase 3: Ocinaplon (modulator); Y-23684 (modulator); Pazinaclone (modulator)
Discontinued in Phase 2: SL-65.1498 (agonist); RO-48-6791 (modulator); Suritozole (modulator); RESEQUINIL (agonist); LORECLEZOLE (modulator); NGD 91-3 (agonist)
Discontinued in Phase 1: Org-21465 (modulator); CTP-354 (modulator); CCD-3693 (modulator); RO-48-8684 (modulator)
Preclinical: RWJ-51204 (modulator)
Terminated: Co-152791 (modulator); ZK-91296 (modulator); RU-33965 (modulator); Girisopam (modulator); ZK-93426 (modulator); NSD-721 (modulator); Ro-19-8022 (modulator)
Investigative: C-21191 (modulator); UC-2024 (modulator); JM-1232(-) (agonist); UC-1011 (antagonist); UC-2029 (modulator); AA-29504 (modulator); CP-409092 (modulator); HZ-166 (modulator); NGD 96-3 (modulator); PNU 101017 (modulator); DOV-51892 (modulator); GIDAZEPAM (modulator); tetrahydrodeoxycorticosterone (modulator (allosteric modulator)); alpha3IA (modulator (allosteric modulator)); alpha5IA (modulator (allosteric modulator)); [18F]fluoroethylflumazenil (modulator (allosteric modulator)); DMCM (modulator (allosteric modulator)); TP003 (modulator (allosteric modulator)); [35S]TBPS (blocker (channel blocker)); piperidine-4-sulphonic acid (agonist); Ro-15-3505 (modulator); isonipecotic acid (agonist); [3H]Ro154513 (modulator (allosteric modulator)); [3H]CGS8216 (modulator (allosteric modulator)); TBPS (blocker (channel blocker))
